Organism: Homo sapiens
Source: Enrichr library CellMarker 2024
Set type: marker genes of a cell type
Resource: http://bio-bigdata.hrbmu.edu.cn/CellMarker/

Genes (9):
NOSIP, TSHZ2, SOCS3, RCAN3, SELL, TIRAP, MYC, LEF1, TCF7

Set: Naive CD8+ T Cell Liver Human
